Organism: Bos taurus
Source: Gene Ontology annotations
Aspect: cellular component
Evidence codes: IBA biological aspect of ancestor; IEA electronic annotation

Genes annotated directly (3):
- RRP8 (ribosomal RNA processing 8): part of, IBA; IEA
- SIRT1 (sirtuin 1): part of, IEA
- SUV39H1 (SUV39H1 histone lysine methyltransferase): part of, IEA

GO term: eNoSc complex
A chromatin silencing complex that recruits histone-modifying enzymes and upregulates silencing of rDNA in response to glucose starvation.
Identifier: GO:0061773
Synonyms: energy dependent nucleolar silencing complex
Parent terms: is a chromatin silencing complex; part of nucleolus
